ZBED4 (zinc finger BED-type containing 4)
Homo sapiens, DoRothEA, low-confidence levels D and E

Confidence scale: A (highest, curated) to E (lowest, predicted from motifs or co-expression)

Confidence E, positive mode of regulation (816):
PDXK, RAB35, KLF16, ARPC1A, IPO4, CKAP4, CNOT11, CANT1, LSG1, RPP40, TOMM40, MPHOSPH10, IKBKE, USP42, IBA57, MGA, UTP25, LMNB1, YRDC, ADAM17, PRR14L, QTRT2, SEMA4D, RTL10, DPP3,
AK2, LINC02693, SLC7A1, DBF4, GPN2, MAFG, TMED9, SLC25A39, UBE3C, GATAD2A, TRAF7, SCAMP4, TBL2, SPATA2, CHD7, ANKRD52, TNPO3, OXSR1, PAICS, CASP3, EIF1AD, RFWD3, ZNF746, PPP4C, DENND2D,
NCBP1, OXNAD1, BMS1, NOL9, VMA21, YDJC, DOLPP1, MTOR, BLTP2, TET3, E2F6, SUSD6, NCLN, URB2, MICALL1, WDR3, WDR4, SEC24A, AGPAT3, NSUN2, GNPNAT1, FASN, AP3D1, TASOR2, UBE2K,
SLC35A4, TMEM201, POLR1A, ABCF1, B4GALNT4, CSTF2T, DPAGT1, DNAAF2, UMPS, CEP85, WDR5, EIF4E2, ELK1, DCAF7, FXYD1, TXNL4A, PTBP1, SLC25A24, HNRNPF, TIMM8A, MAPKAPK3, FARSA, NADK, GSN, TRIM11,
INTS13, NARS1, YTHDF2, RBM47, DNAJC2, XPO6, PMAIP1, SLC25A44, RPIA, LIMK2, PRORP, TMX2, ATG4A, PEX26, FBXO45, ZNF281, MOCOS, BEND3, AMMECR1, SIGLEC10, CSTF2, MAP3K9, SLC5A6, POLR1C, MYO19,
CASP2, FAF2, LRP8, CAPZA1, COA7, GNL3L, PPIL1, RER1, RANBP6, DPH2, ZNF749, NUP50, IKZF1, CCNJ, SGPL1, VARS1, SNX11, COPB1, LEO1, STT3B, POM121, GATC, SLC26A2, DERL2, SFXN1,
CCNF, MRTO4, DEF8, SHQ1, ECT2, RPP38, GRAMD4, MANF, APMAP, ATXN7L3, TFB2M, BRI3BP, WDR43, ATP13A2, EML2, GAR1, DNAJB11, NOM1, MARS1, SELENOS, STIP1, B3GAT3, CCDC142, PRELID3B, PGAM5,
RPL7L1, PITPNM1, WDR46, LYPLA1, TMEM102, TRIM25, TOR4A, NT5DC2, USB1, ZNF195, NUS1, GSR, IRGQ, PDSS1, PDCD6, MTG1, FASTKD1, ALG3, POP1, TDG, TM9SF1, POLD1, SEC24C, TRIM35, GMFB,
FICD, SCAP, ALG11, PAFAH1B2, NSD1, ISG20L2, SMYD2, HEATR1, NEK6, GRWD1, SLC35F2, ERI1, ACTL6A, TSEN54, FOXK2, SPRING1, PLEKHB2, SLC27A4, TXNDC5, MPRIP, CSNK1G1, CHFR, ELOVL6, VANGL1, PGM3,
RAB15, PLAGL2, MGAT2, SIKE1, ABCE1, LRWD1, C3orf52, THOC6, RCC2, BOP1, ZDHHC5, TXNRD1, CDCP1, DHX37, PREP, C1orf74, BAG5, HEATR3, RCC1, GMPPB, LRRC59, SLC61A1, PYCR1, GEMIN7, NCOA5,
MTA2, PPAT, FAM120A, EIF4G2, SURF4, E2F4, LINS1, TBC1D14, TNFRSF10A, UTP3, TFDP1, ZPR1, GOSR2, CLPTM1L, THOP1, TCOF1, WDR77, MARK2, AP1B1, AGPAT5, NOL6, PPAN, SMARCD1, ZNF587B, FASTKD4,
RPN2, SLC35F6, TLCD3A, NPAS2, NOP56, TWNK, UBE2J2, APEX2, HCFC1, DNAJC16, MARS2, AMD1, DERL3, GALNT10, DCAF13, AMMECR1L, ILF3, NOL10, POGLUT1, SNRPD1, DGCR8, ZBTB42, SSR1, MED8, EYA3,
LSM12, SRCAP, ATP2A2, TRNT1, FTSJ1, UBE2Z, HYAL3, SLC35B1, NUDT5, NOL11, SMG7, EFTUD2, CCT2, NACC1, PTRH2, ARIH2, SZRD1, VOPP1, SLC22A23, PPIA, TP53RK, CHRNA10, TTC39A, CENPN, ZNF121,
LARS2, IRAK1, COLGALT1, MYCBP, SMARCA4, GMEB1, CYP27B1, GLYR1, AP3M1, PPP1CA, TPD52L2, EIF4G1, MAK16, NFYA, GPR75, GRB2, NSUN5, TBC1D22B, UTP20, TTL, ZNF551, FLAD1, GPATCH4, ZFP69B, PHTF1,
SELENON, GEN1, JPT1, PLXNA1, INO80, NBEAL2, ZNF8, KBTBD8, SLC52A2, HARS1, ATG16L1, LBHD1, IARS1, SLC38A12, YKT6, FBXL19, CHUK, POLR1B, RIOX2, DENND1C, ZC3H7B, TXLNA, PMM2, RGS19, CCT6A,
TMEM167A, POLR3A, NOP2, NUP188, ZNF710, TOR1B, MSTO1, EIF3B, C2CD2L, ASB6, FASTKD5, ZGPAT, ZDHHC18, COG8, ZNF202, TMEM41A, RBM15, TRMT6, OSTC, NOC2L, CCT3, CCDC134, NDST1, HSPA4, ZBTB33,
NRAS, LYPLA2, AP5B1, XPOT, SLC35A2, KPNA2, WDR55, QSOX2, XPNPEP1, COG3, TXNDC17, EDEM1, SFT2D1, KDM2A, SELENOI, SERINC5, NOP16, WIZ, AEN, GCSAM, POGK, GART, MTF1, NDOR1, UBASH3B,
SURF6, CMTR2, LLPH, AAGAB, RRP12, EI24, SUV39H2, ZNF35, GID8, ZNF81, ERLIN1, SLC17A9, U2AF2, FBRS, KCTD5, SRPK1, GCC1, SEH1L, RABIF, SLC50A1, TRAPPC10, CHPF2, HMGCR, GORASP2, GNL2,
TOR1AIP2, TULP4, OSBPL3, MFSD12, SLC25A19, TRIM14, CDC6, NAT9, ZSCAN22, TUBGCP4, RTL6, CRAMP1, COPG1, MIOS, AP1S3, DDX23, XPO5, GSPT1, TTPAL, EDC3, RRP1, HYOU1, VHL, INTS7, METTL2A,
MPDU1, CCT5, DHX9, CLN8, DAZAP1, SRSF6, SYVN1, LTV1, PPP6R1, RPF2, PSD4, VTI1A, NOLC1, NAA15, GOLGA3, ZNF398, SLC30A7, AKIRIN1, MLXIP, TMEM33, WDR12, TMEM87B, SPTLC2, MED19, HMBS,
SNX5, TSR1, FHDC1, SRPRB, EEF2KMT, UGGT1, EMC1, PDIA4, HGS, ALG2, SOCS7, ARAP2, CCM2, PUS1, HDAC1, LSM7, CIAPIN1, BRMS1, TVP23B, ZNF778, DNAJC9, MED20, TPM3, CA13, NGLY1,
DPP9, MXRA7, DKC1, NUP205, ENTR1, PRMT2IP, OPA3, TSLIG3A, NDC1, TBC1D10B, GBA2, CYB561D1, PANK3, UBE2O, CSK, MRPL44, EHMT1, ZNF468, FBXO46, BAZ1A, CLEC16A, PTPN2, ABRACL, CCAR2, POLD3,
POLR1G, MLEC, TTLL12, SCRIB, ANAPC7, ERO1A, CEP170B, DOP1B, PDCD11, USP31, NSF, B3GALT6, CCDC97, VDAC1, HIC2, RUNDC1, METTL1, KATNIP, SLC25A51, CYB561, BYSL, WRAP53, TIMELESS, RIOX1, SMIM13,
ESRRA, ALG12, ARMC6, GFOD2, COQ2, P2RX5, METTL2B, IPPK, UCP3, LETM1, KLHL18, SYNCRIP, POLR3D, ARMC5, RANGAP1, SLC31A1, EXOSC1, GNL3, BCAR1, UHMK1, DERL1, DHDDS, WDR36, ME2, SRSF9,
TOP1, UBIAD1, FRMD8, UBE2J1, SLC7A11, DDX52, PUM3, WDR82, STK35, CDK16, UFSP2, ALDH18A1, AAMDC, RELL2, TTF2, SEC61A1, MIEF1, FEM1A, AP1G1, ZNRF2, ZNF562, LTO1, HPDL, CAD, RALGAPA2,
GGA3, ZNF264, NANP, TRABD, EBNA1BP2, SLC39A9, CTR9, IL1RAP, POLR2D, CNDP2, MIS12, ELOA, SIRT7, EZH2, SBNO1, BTBD7, BAK1, KCNJ14, TMED5, ZNF215, CENPO, ZDHHC16, MFSD2A, TMED6, NMT1,
ADM2, HNRNPAB, AIRIM, ATAD3A, UCK2, CHD1L, RAB22A, P2RX5-TAX1BP3, EXOSC2, TRIP13, KLHL25, SLC35C1, PIGW, MRPS16, WIPF2, PNPT1, SCO2, TRAF3, PDE12, RAVER1, RCE1, TDP1, NSD2, EDEM3, SLC25A22,
KCTD15, MMAA, AREL1, SLC36A1, STARD7, DHX15, NUDT15, NLK, RBM12, NDUFS4, GCN1, SACK1G, HIVEP3, NIPA2, RPS6KA4, SIPA1L3, TRIM27, NANS, URB1, NF2, DNAJC11, ATP13A1, GMPPA, DDX41, MIMS1,
DOK3, PDCD2, GALE, SENP3, UBE2G2, MRPS5, TMEM185B, TSPAN17, ICE1, COASY, SMARCC1, PCNX3, MACROH2A1, FANCA, G3BP1, UTP6, BRPF1, LAMA1, NFATC2IP, NECTIN1, AACS, CLUH, SON, YTHDF1, TMEM9B,
SYK, NUP62, NME1, NOP9, MLX, LMNB2, CRKL, ADPRS, NAT10, SLC35B4, ARPC5L, NUDT19, NUP88, PUS7, ADO, DESI1, DRC2, TIGAR, ZC3H18, DHX33, UBAP2, TUBA1C, ARPC3, PRKDC, CHAC2,
DOT1L, SLC33A1, LRRK1, ABCF3, BORA, SCO1, TMPPE, DCTN5, PAK1IP1, EIF6, DCAF12, SPCS3, GSKIP, TM9SF4, MTMR9, DNAJC5, FKBP11, CFAP157, PSME3, WSB2, LIG3, POLG, CEBPG, UBQLN4, CCDC137,
SYNGR2, TCF3, PSME2, CDK5R1, MPHOSPH6, FBXL6, SEC23B, HM13, FASTKD3, SRRT, TSACC, MARCKSL1, POM121C, SLC35E1, EMC8, NLN, MON1B, CARNMT1, NUFIP2, FIZ1, PROSER1, NMNAT1, PEBP4, NIP7, DDX49,
NETO2, GTPBP4, MYD88, LMAN2, SMG5, CYRIB, GPR157, ENTPD7, PFAS, ARF6, EXTL3, CAPN15, PSMG3, RBM15B, TRAPPC14, RRP1B
